# chordoma

Organism: Homo sapiens
Source: Harmonizome dataset GeneRIF Biological Term Annotations
Set type: biological term
Association: gene-biological term associations from literature-supported statements describing functions of genes
Measurement: association by literature curation

A notochordal cancer that derives_from cellular remnants of the notochord. (Human Disease Ontology, DOID_3302)

Genes (28):
ABCB1 ABCC1 AR BIRC5 CD24 CDKN2A CDKN2B FGFR2 FHIT GFAP HIF1A IMP3 LGALS3 MAP2K1 MET MIR1-1 MIR1-2 MMP1 MMP9 MTOR MUC1 PDGFRA PDGFRB PLAU PTEN
SNAI2 TBXT VEGFA
